Organism: Homo sapiens
Source: Enrichr library Rare Diseases AutoRIF Gene Lists
Set type: genes associated with a disease
Resource: https://amp.pharm.mssm.edu/geneshot/

Genes (12):
GLA, GJB2, GJB4, SRI, GJB3, MDM2, CBL, VEGFA, GAB1, STAT3, GJB6, LORICRIN

Gene list: Vohwinkel syndrome
